Organism: Homo sapiens
Source: Harmonizome dataset Pathway Commons Protein-Protein Interactions
Set type: interacting protein
Association: protein-protein associations from low-throughput or high-throughput protein-protein interaction data
Measurement: association by data aggregation

Genes (8):
PATJ, ITGB1, KCNJ16, IL16, SAT1, SNTA1, TNC, ITGA9

Set: KCNJ15
potassium channel, inwardly rectifying subfamily J, member 15. Potassium channels are present in most mammalian cells, where they participate in a wide range of physiologic responses. The protein encoded by this gene is an integral membrane protein and inward-rectifier type potassium channel. The encoded protein has a greater tendency to allow potassium to flow into a cell rather than out of a cell. Eight transcript variants encoding the same protein have been found for this gene. [provided by RefSeq, Feb 2013] (NCBI Entrez Gene Database, 3772)
Link: http://www.ncbi.nlm.nih.gov/gene/3772
